Organism: Mus musculus
Source: Alliance of Genome Resources curated wild-type expression
Aspect: anatomical structure
Further genes annotated only to more specific terms: 883

Genes expressed here (15):
- Col2a1 (collagen, type II, alpha 1): (TS21, RNA in situ) PMID:9119111
- Dmp1 (dentin matrix protein 1): (TS23, knock-in reporter) PMID:14514755
- Dspp (dentin sialophosphoprotein): (TS27, RNA in situ) PMID:19783797
- Egr1 (early growth response 1): (TS22, RNA in situ) PMID:2351070; (TS25, RNA in situ) PMID:2351070
- Id1 (inhibitor of DNA binding 1, HLH protein): (TS22, RNA in situ) PMID:8922523
- Id2 (inhibitor of DNA binding 2): (TS22, RNA in situ) PMID:8922523
- Id3 (inhibitor of DNA binding 3): (TS22, RNA in situ) PMID:8922523
- Lfng (LFNG O-fucosylpeptide 3-beta-N-acetylglucosaminyltransferase): (TS25, RNA in situ) PMID:10704873; (TS24, RNA in situ) PMID:10704873; 1 more
- Mllt3 (myeloid/lymphoid or mixed-lineage leukemia; translocated to, 3): (TS20, knock-in reporter) PMID:12242306; (TS22, knock-in reporter) PMID:12242306
- Ppp3ca (protein phosphatase 3, catalytic subunit, alpha isoform): (TS28, immunohistochemistry) PMID:22984995; (TS23, RNA in situ) PMID:22984995
- Ppp3cb (protein phosphatase 3, catalytic subunit, beta isoform): (TS23, RNA in situ) PMID:22984995; (TS28, immunohistochemistry) PMID:22984995
- Ppp3r1 (protein phosphatase 3, regulatory subunit B, alpha isoform (calcineurin B, type I)): (TS23, RNA in situ) PMID:22984995; (TS28, immunohistochemistry) PMID:22984995
- Runx2 (runt related transcription factor 2): (TS24, immunohistochemistry) PMID:25511173; (TS28, RNA in situ) PMID:19783797; 1 more
- Sox9 (SRY (sex determining region Y)-box 9): (TS21, RNA in situ) PMID:9119111
- Sp7 (Sp7 transcription factor 7): (TS27, RNA in situ) PMID:19783797

Structure: jaw skeleton
Identifier: EMAPA:35455
Parent terms: part of skeleton; part of jaw
Child terms with annotated genes: lower jaw skeleton (742); upper jaw skeleton (627); jaw bone (817)
